# Everted upper lip vermilion

Organism: Homo sapiens
Source: Human Phenotype Ontology gene annotations

Inner aspect of the upper lip vermilion (normally apposing the teeth) visible in a frontal view, i.e., the presence of an everted upper lip.

Genes with this phenotype in their diseases (26):
- H4C9 (H4 clustered histone 9): Tessadori-Van Haaften neurodevelopmental syndrome 4 (OMIM:619951, 1/3)
- AP4B1 (adaptor related protein complex 4 subunit beta 1): Severe intellectual disability and progressive spastic paraplegia (ORPHA:280763, occasional)
- SETD1A (SET domain containing 1A, histone lysine methyltransferase): neurodevelopmental disorder with speech impairment and dysmorphic facies (OMIM:619056, 5/15)
- TCF3 (transcription factor 3): agammaglobulinemia 8b, autosomal recessive (OMIM:619824, 2/2)
- GON4L (gon-4 like): Li-Takada-Miyake syndrome (OMIM:621212, 1/1)
- KCNH1 (potassium voltage-gated channel subfamily H member 1): Temple-Baraitser syndrome (ORPHA:420561, occasional)
- NAA10 (N-alpha-acetyltransferase 10, NatA catalytic subunit): Ogden syndrome (OMIM:300855); Ogden syndrome (ORPHA:276432, occasional)
- EDAR (ectodysplasin A receptor): ectodermal dysplasia 10B, hypohidrotic/hair/tooth type, autosomal recessive (OMIM:224900)
- EDARADD (EDAR associated via death domain): ectodermal dysplasia 10B, hypohidrotic/hair/tooth type, autosomal recessive (OMIM:224900)
- KCNK4 (potassium two pore domain channel subfamily K member 4): facial dysmorphism, hypertrichosis, epilepsy, intellectual/developmental delay, and gingival overgrowth syndrome (OMIM:618381, 3/3)
- CREBBP (CREB binding lysine acetyltransferase): Menke-Hennekam syndrome 1 (OMIM:618332, 8/24)
- DIS3L2 (DIS3 like 3'-5' exoribonuclease 2): Perlman syndrome (OMIM:267000, 7/7)
- SMARCA4 (SWI/SNF related BAF chromatin remodeling complex subunit ATPase 4): intellectual disability, autosomal dominant 16 (OMIM:614609, 4/11)
- EDA2R (ectodysplasin A2 receptor): X-linked hypohidrotic ectodermal dysplasia (ORPHA:181, very frequent)
- WDR26 (WD repeat domain 26): Intellectual disability-seizures-abnormal gait-facial dysmorphism syndrome (ORPHA:513456, very frequent)
- POGZ (pogo transposable element derived with ZNF domain): intellectual disability-microcephaly-strabismus-behavioral abnormalities syndrome (OMIM:616364, 12/19)
- AP4M1 (adaptor related protein complex 4 subunit mu 1): Severe intellectual disability and progressive spastic paraplegia (ORPHA:280763, occasional)
- RAI1 (retinoic acid induced 1): Smith-Magenis syndrome (OMIM:182290, frequent)
- KIF7 (kinesin family member 7): acrocallosal syndrome (OMIM:200990, 3/59)
- GBA1 (glucosylceramidase beta 1): Gaucher disease perinatal lethal (OMIM:608013)
- MAP1B (microtubule associated protein 1B): periventricular nodular heterotopia 9 (OMIM:618918, 1/1)
- EDA (ectodysplasin A): X-linked hypohidrotic ectodermal dysplasia (OMIM:305100); X-linked hypohidrotic ectodermal dysplasia (ORPHA:181, very frequent)
- AP4E1 (adaptor related protein complex 4 subunit epsilon 1): Severe intellectual disability and progressive spastic paraplegia (ORPHA:280763, occasional)
- EPG5 (ectopic P-granules 5 autophagy tethering factor): Vici syndrome (OMIM:242840, 1/27)
- AP4S1 (adaptor related protein complex 4 subunit sigma 1): Severe intellectual disability and progressive spastic paraplegia (ORPHA:280763, occasional)
- DNMT3A (DNA methyltransferase 3 alpha): Tatton-Brown-Rahman overgrowth syndrome (OMIM:615879, 1/1)

Identifier: HP:0010803
Synonyms: Eclabium of upper lip; Everted prominent upper lip; Everted upper lip; Outward turned upper lip
Parent terms: is a Abnormality of upper lip vermillion; is a Eclabion
